Human rhinovirus A21 2A
Homo sapiens, Enrichr library Virus-Host PPI P-HIPSTer 2020

Set type: human proteins that interact, or are predicted to interact, with a virus or viral protein
Resource: http://phipster.org/

Genes (12):
ARHGEF4, GRB2, SFN, SRC, STAT1, STAT3, YWHAB, YWHAE, YWHAG, YWHAH, YWHAQ, YWHAZ
